Organism: Homo sapiens
Source: MSigDB 2026.2.Hs, Human Phenotype Ontology

Members (242):
ABCA12, ABCC8, ACD, ADAMTS15, ADAT3, AIP, ALDH3A2, ALDOB, ALOX12B, ALOXE3, ALX4, AQP5, ARNT2, ARX, ASPRV1, ATL1, ATL3, ATP1A2, ATP1A3, BCL10, BIRC3, BOLA3, BRAF, CACNA1A, CACNA1S,
CASK, CCDC91, CCND1, CDH23, CDH3, CDKN2A, CDSN, CERS3, CFTR, CLCF1, CLCN6, CLCNKB, CLDN10, CNBP, COG6, COL11A1, COL17A1, COL6A1, COQ2, CRLF1, CST6, CSTB, CTC1, CTNNB1, CTNS,
CTSB, CTSH, CUL4B, CYP4F22, DDC, DKC1, DLST, DNMT3A, DSG1, DST, EDA, EDA2R, EDAR, EDARADD, ELOVL4, ELP1, EPAS1, ERCC4, ERCC6, ERCC8, FAM111B, FBXO11, FGFR1, FGFR2, FH,
FLG, FLRT1, FOXP1, FUCA1, GABRA3, GHR, GJB2, GJB6, GLA, GMPPA, GNA14, GPR101, GRB10, H19, HCRT, HESX1, HEXB, HINT1, HLA-B, HLA-DQB1, HLA-DRB1, HMBS, HNF1A, HNF4A, HNRNPK,
HPGD, HRAS, IGF2, IGHMBP2, IKBKG, IRF4, ITPR3, JAK2, JUP, KCNA1, KCNJ11, KCNJ18, KCTD1, KDF1, KIF1A, KIF1B, KLC2, KRAS, KRT1, KRT14, KRT16, KRT17, KRT5, KRT6A, KRT6B,
KRT74, KRT9, LAMB3, LEF1, LIFR, LIPN, LMNB1, LPAR6, LRP6, LRRC7, MADD, MALT1, MAP2K1, MAP2K2, MAX, MBTPS2, MDH2, MEN1, MOG, MPL, MT-TL2, NECTIN1, NF1, NFKBIA, NGLY1,
NHP2, NIPAL4, NLRP3, NOP10, NOTCH3, NPM1, NTRK1, OTX2, P2RY11, P4HA2, PARN, PERP, PHOX2B, PKP1, PLAA, PNPLA1, POLA1, PORCN, PRDM12, PRKAR1A, PRNP, PROKR2, PTPN22, RET, RETREG1,
RHOBTB2, RIPK4, ROGDI, RSPO1, RTEL1, SCN11A, SCN2A, SCN9A, SDHA, SDHAF2, SDHB, SDHC, SDHD, SDR9C7, SERPINB7, SHANK3, SHQ1, SLC12A3, SLC13A5, SLC16A2, SLC18A2, SLC1A3, SLC25A11, SLC2A1, SLC39A14,
SLCO2A1, SLURP1, SMARCAD1, SOX10, SOX2, SOX3, SPR, SPRED2, SPTLC1, SPTLC2, ST14, STIM1, STS, SUCLA2, SUCLG1, SULT2B1, TAT, TERC, TERT, TGM1, THPO, TINF2, TMEM127, TNFSF4, TP53,
TP63, TRAF6, TRANK1, TRIP4, TRPV3, TSPEAR, TYMS, UCP2, USB1, VHL, WNK1, WNT10A, WRAP53, YY1, ZFHX2, ZNF365, ZNRF3

Gene set: HP_HYPOHIDROSIS_OR_HYPERHIDROSIS
Hypohidrosis or hyperhidrosis
Exact source: HP:0007550
